GO term: pyrimidine-containing compound biosynthetic process
Species: Xenopus tropicalis
Database: Gene Ontology annotations
Description: The chemical reactions and pathways resulting in the formation of a pyrimidine-containing compound, i.e. any compound that contains pyrimidine or a formal derivative thereof.
Identifier: GO:0072528
Synonyms: pyrimidine and derivative biosynthetic process; pyrimidine-containing compound anabolism; pyrimidine-containing compound biosynthesis; pyrimidine-containing compound formation; pyrimidine-containing compound synthesis
Parent terms: is a biosynthetic process; is a pyrimidine-containing compound metabolic process
Child terms with annotated genes: pyrimidine nucleotide biosynthetic process (26); pyrimidine-containing compound salvage (8); pyrimidine nucleobase biosynthetic process (7); thiamine-containing compound biosynthetic process (1); pyrimidine nucleoside biosynthetic process (1)
Aspect: biological process
Evidence codes: IEA electronic annotation

Genes annotated directly (1):
- cad (carbamoyl-phosphate synthetase 2, aspartate transcarbamylase, and dihydroorotase): acts upstream of or within, IEA

Further genes annotated to more specific terms (28):
- ak9 (adenylate kinase 9)
- cda (cytidine deaminase)
- cmpk1 (cytidine monophosphate (UMP-CMP) kinase 1, cytosolic)
- cmpk2 (cytidine monophosphate (UMP-CMP) kinase 2, mitochondrial)
- cps1 (carbamoyl-phosphate synthase 1)
- ctps1 (CTP synthase 1)
- ctps2 (CTP synthase 2)
- dctd (dCMP deaminase)
- dhodh (dihydroorotate dehydrogenase (quinone))
- dtymk (deoxythymidylate kinase)
- dut (deoxyuridine triphosphatase)
- LOC116407971
- nme2 (NME/NM23 nucleoside diphosphate kinase 2)
- nme3 (NME/NM23 nucleoside diphosphate kinase 3)
- nme4 (NME/NM23 nucleoside diphosphate kinase 4)
- nme5 (NME/NM23 family member 5)
- nme6 (NME/NM23 nucleoside diphosphate kinase 6)
- nme7 (NME/NM23 family member 7)
- nme9 (NME/NM23 family member 9)
- tk1 (thymidine kinase 1)
- tpk1 (thiamin pyrophosphokinase 1)
- tyms (thymidylate synthetase)
- uck1 (uridine-cytidine kinase 1)
- uck2 (uridine-cytidine kinase 2)
- uckl1 (uridine-cytidine kinase 1-like 1)
- umps (uridine monophosphate synthetase)
- upp1 (uridine phosphorylase 1)
- upp2 (uridine phosphorylase 2)
